# ribonuclease P complex

Organism: Canis lupus familiaris
Source: Gene Ontology annotations
Aspect: cellular component
Evidence codes: IEA electronic annotation

A ribonucleoprotein complex that catalyzes cleavage of the leader sequence of precursor tRNAs (pre-tRNAs), generating the mature 5' end of tRNAs.

Genes annotated directly: part of, IEA (9):
POP4, Canis lupus familiaris (dog) Nuclear RNase P (ENSCAFG00000027680.3, ENSCAFG00030012940.1, ENSCAFG00040020451.1, ENSCAFG00845026457.1), RPP40, Canis lupus familiaris (dog) Nuclear RNase P (ENSCAFG00000028119.2, ENSCAFG00030001406.1, ENSCAFG00040000415.1, ENSCAFG00845018452.1), Canis lupus familiaris (dog) Nuclear RNase P (ENSCAFG00000047221.2, ENSCAFG00030006601.1, ENSCAFG00040020513.1, ENSCAFG00845009468.1), RPPH1, Canis lupus familiaris (dog) Nuclear RNase P (ENSCAFG00000027967.2, ENSCAFG00845008932.1), POP5, Canis lupus familiaris (dog) Nuclear RNase P (ENSCAFG00000051571.1, ENSCAFG00030008943.1, ENSCAFG00040008957.1, ENSCAFG00845021682.1)

Complexes and other annotated entities (3):
- familiaris (dog) Nuclear RNase P (ENSCAFG00030011888.1): part of, IEA
- familiaris (dog) Nuclear RNase P (ENSCAFG00040008817.1): part of, IEA
- familiaris (dog) RNase P RNA: part of, IEA

Further genes annotated to more specific terms (8):
- HSD17B10 (hydroxysteroid 17-beta dehydrogenase 10)
- POP1 (POP1 homolog, ribonuclease P/MRP subunit)
- POP7 (POP7 homolog, ribonuclease P/MRP subunit)
- PRORP (protein only RNase P catalytic subunit)
- RPP25 (ribonuclease P and MRP subunit p25)
- RPP30 (ribonuclease P/MRP subunit p30)
- RPP38 (ribonuclease P/MRP subunit p38)
- TRMT10C (tRNA methyltransferase 10C, mitochondrial RNase P subunit)

Identifier: GO:0030677
Synonyms: RNase P complex
Parent terms: is a endoribonuclease complex; is a ribonucleoprotein complex
Child terms with annotated genes: mitochondrial ribonuclease P complex (3); multimeric ribonuclease P complex (7)
